vertebrate eye-specific patterning (GO:0150064)
Homo sapiens, miEAA, GO Annotations indirect mature

microRNAs (111):
hsa-miR-122-5p hsa-miR-1227-3p hsa-miR-1247-3p hsa-miR-127-5p hsa-miR-1273h-5p hsa-miR-1297 hsa-miR-1304-3p hsa-miR-1306-5p hsa-miR-1307-3p hsa-miR-149-3p hsa-miR-1827 hsa-miR-216a-5p hsa-miR-216b-5p hsa-miR-219b-3p hsa-miR-25-5p hsa-miR-26a-5p hsa-miR-26b-5p hsa-miR-302f hsa-miR-30b-3p hsa-miR-30c-1-3p hsa-miR-30c-2-3p hsa-miR-3135b hsa-miR-3192-5p hsa-miR-3199 hsa-miR-320e
hsa-miR-335-5p hsa-miR-365a-5p hsa-miR-365b-5p hsa-miR-3689a-3p hsa-miR-3689b-3p hsa-miR-3689c hsa-miR-3689d hsa-miR-377-5p hsa-miR-3928-5p hsa-miR-3929 hsa-miR-4252 hsa-miR-4284 hsa-miR-4432 hsa-miR-4438 hsa-miR-4465 hsa-miR-4478 hsa-miR-4486 hsa-miR-4522 hsa-miR-4537 hsa-miR-455-3p hsa-miR-4635 hsa-miR-4638-5p hsa-miR-4649-3p hsa-miR-4649-5p hsa-miR-4722-5p
hsa-miR-4728-5p hsa-miR-4768-3p hsa-miR-4772-3p hsa-miR-4793-3p hsa-miR-485-5p hsa-miR-5001-3p hsa-miR-504-3p hsa-miR-513c-5p hsa-miR-514b-5p hsa-miR-5186 hsa-miR-550b-2-5p hsa-miR-552-3p hsa-miR-562 hsa-miR-5690 hsa-miR-5697 hsa-miR-5698 hsa-miR-589-3p hsa-miR-6086 hsa-miR-6134 hsa-miR-6499-3p hsa-miR-6504-3p hsa-miR-6512-3p hsa-miR-6516-5p hsa-miR-658 hsa-miR-661
hsa-miR-665 hsa-miR-6720-5p hsa-miR-6722-5p hsa-miR-6729-5p hsa-miR-6741-3p hsa-miR-6779-5p hsa-miR-6780a-5p hsa-miR-6785-5p hsa-miR-6787-3p hsa-miR-6788-5p hsa-miR-6799-5p hsa-miR-6806-3p hsa-miR-6808-5p hsa-miR-6819-3p hsa-miR-6849-3p hsa-miR-6851-5p hsa-miR-6877-3p hsa-miR-6880-5p hsa-miR-6883-5p hsa-miR-6884-5p hsa-miR-6889-3p hsa-miR-6890-3p hsa-miR-6893-5p hsa-miR-7106-5p hsa-miR-7151-3p
hsa-miR-7160-5p hsa-miR-766-3p hsa-miR-7703 hsa-miR-7843-3p hsa-miR-7847-3p hsa-miR-8052 hsa-miR-887-5p hsa-miR-890 hsa-miR-939-3p hsa-miR-940 hsa-miR-98-5p
